Organism: Caenorhabditis elegans
Source: Alliance of Genome Resources curated wild-type expression

Genes expressed here (117):
- stn-1 (Syntrophin-1): (Nematoda Life Stage, in situ reporter) PMID:15338614
- eif-3.L (Eukaryotic translation initiation factor 3 subunit L): (Nematoda Life Stage, in situ reporter) PMID:15338614
- ttyh-1 (Protein tweety homolog 1): (Nematoda Life Stage, in situ reporter) PMID:15338614
- tnt-2 (Troponin T): (Nematoda Life Stage, in situ reporter) PMID:15338614
- nid-1 (Nidogen): (Nematoda Life Stage, RNA in situ) PMID:10753123
- unc-70 (Spectrin beta chain): (Nematoda Life Stage, in situ reporter) PMID:15338614
- repo-1 (Splicing factor 3A subunit 2): (Nematoda Life Stage, in situ reporter) PMID:15338614
- rps-21 (Small ribosomal subunit protein eS21): (Nematoda Life Stage, in situ reporter) PMID:15338614
- cbpl-1 (Cortactin-binding protein-2 N-terminal domain-containing protein): (Nematoda Life Stage, in situ reporter) PMID:15338614
- frm-4 (FERM domain-containing protein): (Nematoda Life Stage, in situ reporter) PMID:15338614
- swan-2 (WD_REPEATS_REGION domain-containing protein): (Nematoda Life Stage, in situ reporter) PMID:15338614
- snr-1 (Small nuclear ribonucleoprotein Sm D3): (Nematoda Life Stage, in situ reporter) PMID:15338614
- Y41D4A.4 (Transmembrane 9 superfamily member): (Nematoda Life Stage, in situ reporter) PMID:15338614
- rpn-8 (26S proteasome non-ATPase regulatory subunit 7): (Nematoda Life Stage, in situ reporter) PMID:15338614
- adss-1 (Adenylosuccinate synthetase): (Nematoda Life Stage, in situ reporter) PMID:15338614
- E02D9.1 (K Homology domain-containing protein): (Nematoda Life Stage, in situ reporter) PMID:15338614
- stau-1 (DRBM domain-containing protein): (Nematoda Life Stage, in situ reporter) PMID:15338614
- fubl-1 (K Homology domain-containing protein): (Nematoda Life Stage, in situ reporter) PMID:15338614
- snr-5 (putative small nuclear ribonucleoprotein F): (Nematoda Life Stage, in situ reporter) PMID:15338614
- pqbp-1.1 (WW domain-containing protein): (Nematoda Life Stage, in situ reporter) PMID:15338614
- F38A1.8 (SRP54-type proteins GTP-binding domain-containing protein): (Nematoda Life Stage, in situ reporter) PMID:15338614
- paa-1 (putative serine/threonine-protein phosphatase PP2A regulatory subunit): (Nematoda Life Stage, in situ reporter) PMID:15338614
- ddx-17 (RNA helicase): (Nematoda Life Stage, in situ reporter) PMID:15338614
- mbf-1 (HTH cro/C1-type domain-containing protein): (Nematoda Life Stage, in situ reporter) PMID:15338614
- wdr-23 (DDB1- and CUL4-associated factor 11 homolog): (Nematoda Life Stage, in situ reporter) PMID:15338614
- tre-2 (Trehalase): (Nematoda Life Stage, in situ reporter) PMID:15338614
- hrg-13 (Heme Responsive Gene): (Nematoda Life Stage, in situ reporter) PMID:15338614
- M106.3 (Prostaglandin reductase 2): (Nematoda Life Stage, in situ reporter) PMID:15338614
- kap-1 (Kinesin-associated protein): (Nematoda Life Stage, in situ reporter) PMID:15338614
- aldo-1 (Fructose-bisphosphate aldolase 1): (Nematoda Life Stage, in situ reporter) PMID:15338614
- mtch-1 (Mitochondrial carrier): (Nematoda Life Stage, in situ reporter) PMID:15338614
- mig-38 (Abnormal cell migration protein 38): (Nematoda Life Stage, in situ reporter) PMID:15338614
- ife-4 (Eukaryotic translation initiation factor 4E-4): (Nematoda Life Stage, in situ reporter) PMID:15338614
- sams-3 (putative S-adenosylmethionine synthase 3): (Nematoda Life Stage, in situ reporter) PMID:15338614
- cnt-2 (Arf-GAP with ANK repeat and PH domain-containing protein cnt-2): (Nematoda Life Stage, in situ reporter) PMID:15338614
- vps-36 (Vacuolar protein-sorting-associated protein 36): (Nematoda Life Stage, in situ reporter) PMID:15338614
- unc-36 (Voltage-dependent calcium channel unc-36): (Nematoda Life Stage, in situ reporter) PMID:15338614
- rsp-8 (RNA-binding protein;RRM domain-containing protein): (Nematoda Life Stage, in situ reporter) PMID:15338614
- nhl-1 (RING finger protein nhl-1;RING-type domain-containing protein): (Nematoda Life Stage, in situ reporter) PMID:15338614
- Y48C3A.1 (ncRNA): (Nematoda Life Stage, in situ reporter) PMID:15338614
- W08F4.3 (Sigma non-opioid intracellular receptor 1): (Nematoda Life Stage, in situ reporter) PMID:15338614
- unc-6 (Netrin unc-6): (Nematoda Life Stage, in situ reporter) PMID:15338614
- C32F10.8 (alanine transaminase): (Nematoda Life Stage, in situ reporter) PMID:15338614
- btbd-10 (BTB domain-containing protein): (Nematoda Life Stage, in situ reporter) PMID:15338614
- T22D1.3 (CBS domain-containing protein;Inosine-5'-monophosphate dehydrogenase): (Nematoda Life Stage, in situ reporter) PMID:15338614
- ptb-1 (RRM domain-containing protein): (Nematoda Life Stage, in situ reporter) PMID:15338614
- cwc-15 (Spliceosome-associated protein CWC15 homolog): (Nematoda Life Stage, in situ reporter) PMID:15338614
- elo-1 (Long chain fatty acid elongase 1): (Nematoda Life Stage, in situ reporter) PMID:15338614
- D2045.9 (Glycosyltransferase 25 family member): (Nematoda Life Stage, in situ reporter) PMID:15338614
- arf-1 (ADP-ribosylation factor 1-like 2): (Nematoda Life Stage, in situ reporter) PMID:15338614
- rab-6.2 (Ras-related protein rab-6.2): (Nematoda Life Stage, in situ reporter) PMID:15338614
- pal-1 (Homeobox protein pal-1): (Nematoda Life Stage, immunohistochemistry) PMID:11133155
- pgph-2 (Phosphoglycolate phosphatase): (Nematoda Life Stage, in situ reporter) PMID:15338614
- rpt-5 (26S protease regulatory subunit 6A): (Nematoda Life Stage, in situ reporter) PMID:15338614
- tns-1 (Tensin homolog): (Nematoda Life Stage, in situ reporter) PMID:15338614
- copb-1 (Coatomer subunit beta): (Nematoda Life Stage, in situ reporter) PMID:15338614
- fath-1 (Fatty acid 2-hydroxylase): (Nematoda Life Stage, in situ reporter) PMID:15338614
- nra-4 (Nicotinic receptor-associated protein 4): (Nematoda Life Stage, in situ reporter) PMID:15338614
- rskn-2 (Putative ribosomal protein S6 kinase alpha-2;Ribosomal protein S6 kinase): (Nematoda Life Stage, in situ reporter) PMID:15338614
- wdr-48 (WD repeat-containing protein 48 homolog): (Nematoda Life Stage, in situ reporter) PMID:15338614
- eif-2gamma (protein-synthesizing GTPase): (Nematoda Life Stage, in situ reporter) PMID:15338614
- F33H2.3 (Acidic leucine-rich nuclear phosphoprotein 32-related protein 1): (Nematoda Life Stage, in situ reporter) PMID:15338614
- erp-44.1 (Thioredoxin domain-containing protein): (Nematoda Life Stage, in situ reporter) PMID:15338614
- F43B10.1 (EF-hand domain-containing protein): (Nematoda Life Stage, in situ reporter) PMID:15338614
- erd-2.1 (ER lumen protein-retaining receptor erd-2.1): (Nematoda Life Stage, in situ reporter) PMID:15338614
- cdh-4 (Cadherin-4): (Nematoda Life Stage, in situ reporter) PMID:15338614
- T28C6.7 (Kinesin motor domain-containing protein): (Nematoda Life Stage, in situ reporter) PMID:15338614
- rps-29 (Small ribosomal subunit protein uS14): (Nematoda Life Stage, in situ reporter) PMID:15338614
- atgl-1 (PNPLA domain-containing protein;Patatin-like phospholipase domain-containing protein atgl-1): (Nematoda Life Stage, in situ reporter) PMID:15338614
- srpa-68 (Signal recognition particle subunit SRP68): (Nematoda Life Stage, in situ reporter) PMID:15338614
- isp-1 (Cytochrome b-c1 complex subunit Rieske, mitochondrial): (Nematoda Life Stage, in situ reporter) PMID:15338614
- ppk-2 (1-phosphatidylinositol-5-phosphate 4-kinase): (Nematoda Life Stage, in situ reporter) PMID:15338614
- rab-1 (RAB family): (Nematoda Life Stage, in situ reporter) PMID:15338614
- sahd-1 (Deoxynucleoside triphosphate triphosphohydrolase sahd-1): (Nematoda Life Stage, in situ reporter) PMID:15338614
- cct-2 (T-complex protein 1 subunit beta): (Nematoda Life Stage, in situ reporter) PMID:15338614
- tsn-1 (Staphylococcal nuclease domain-containing protein 1): (Nematoda Life Stage, in situ reporter) PMID:15338614
- tmed-10 (GOLD domain-containing protein): (Nematoda Life Stage, in situ reporter) PMID:15338614
- rpl-12 (Large ribosomal subunit protein uL11): (Nematoda Life Stage, in situ reporter) PMID:15338614
- atp-2 (ATP synthase subunit beta, mitochondrial): (Nematoda Life Stage, in situ reporter) PMID:15338614
- sucg-1 (Succinate--CoA ligase): (Nematoda Life Stage, in situ reporter) PMID:15338614
- gpa-7 (Guanine nucleotide-binding protein alpha-7 subunit): (Nematoda Life Stage, in situ reporter) PMID:15338614
- zag-1 (Zinc finger E-box-binding homeobox protein zag-1): (Nematoda Life Stage, in situ reporter) PMID:15338614
- idha-1 (putative isocitrate dehydrogenase): (Nematoda Life Stage, in situ reporter) PMID:15338614
- rbm-26 (C3H1-type domain-containing protein;RRM domain-containing protein): (Nematoda Life Stage, in situ reporter) PMID:15338614
- peli-1 (Protein pellino): (Nematoda Life Stage, in situ reporter) PMID:15338614
- lgc-34 (Neurotransmitter-gated ion-channel ligand-binding domain-containing protein): (Nematoda Life Stage, in situ reporter) PMID:15338614
- unc-120 (Serum response factor homolog): (Nematoda Life Stage, in situ reporter) PMID:15338614
- xbx-6 (Protein lifeguard 1-like): (Nematoda Life Stage, in situ reporter) PMID:15338614
- atg-16.1 (Autophagic-related protein 16.1): (Nematoda Life Stage, in situ reporter) PMID:15338614
- Y71F9AL.9 (CUE domain-containing protein): (Nematoda Life Stage, in situ reporter) PMID:15338614
- vdac-1 (putative voltage-dependent anion-selective channel): (Nematoda Life Stage, in situ reporter) PMID:15338614
- hsp-70 (Heat shock protein 70): (Nematoda Life Stage, in situ reporter) PMID:15338614
- mls-1 (T-box transcription factor mls-1): (Nematoda Life Stage, in situ reporter) PMID:11799068
- rpsa-1 (Small ribosomal subunit protein uS2): (Nematoda Life Stage, in situ reporter) PMID:15338614
- Y53C12B.1 (U3 small nucleolar RNA-associated protein 13 C-terminal domain-containing protein): (Nematoda Life Stage, in situ reporter) PMID:15338614
- mig-6 (Papilin): (Nematoda Life Stage, in situ reporter) PMID:15338614
- sra-2 (Serpentine receptor class alpha-2): (Nematoda Life Stage, in situ reporter) PMID:15338614
- lmbr-1 (LIMR family protein R05D3.2): (Nematoda Life Stage, in situ reporter) PMID:15338614
- T10B11.6 (Transmembrane protein 53): (Nematoda Life Stage, in situ reporter) PMID:15338614
- ost-1 (Kazal-like domain-containing protein;SPARC): (Nematoda Life Stage, in situ reporter) PMID:15338614
- F52D10.2 (PID domain-containing protein): (Nematoda Life Stage, in situ reporter) PMID:15338614
- rpl-34 (Large ribosomal subunit protein eL34): (Nematoda Life Stage, in situ reporter) PMID:15338614
- let-92 (Serine/threonine-protein phosphatase 2A catalytic subunit): (Nematoda Life Stage, in situ reporter) PMID:15338614
- sftb-2 (PSP proline-rich domain-containing protein): (Nematoda Life Stage, in situ reporter) PMID:15338614
- C29H12.2 (Sugar phosphate transporter domain-containing protein): (Nematoda Life Stage, in situ reporter) PMID:15338614
- dhhc-4 (DHHC-types zinc finger protein;Palmitoyltransferase;Zinc finger DHHC domain-containing protein 4): (Nematoda Life Stage, in situ reporter) PMID:15338614
- twf-2 (Twinfilin): (Nematoda Life Stage, in situ reporter) PMID:15338614
- sir-2.2 (NAD-dependent protein deacylase sir-2.2): (Nematoda Life Stage, in situ reporter) PMID:15338614
- rpy-1 (43 kDa receptor-associated protein of the synapse homolog): (Nematoda Life Stage, in situ reporter) PMID:15338614
- T28D6.4 (Nephrocystin 3-like N-terminal domain-containing protein): (Nematoda Life Stage, in situ reporter) PMID:15338614
- gsnl-1 (Gelsolin-like protein 1): (Nematoda Life Stage, in situ reporter) PMID:15338614
- sft-4 (Surfeit locus protein 4 homolog): (Nematoda Life Stage, in situ reporter) PMID:15338614
- eif-3.H (Eukaryotic translation initiation factor 3 subunit H): (Nematoda Life Stage, in situ reporter) PMID:15338614
- larp-1 (La-related protein 1): (Nematoda Life Stage, in situ reporter) PMID:15338614
- W02B3.4 (uncharacterized protein): (Nematoda Life Stage, in situ reporter) PMID:15338614
- hsp-3 (Heat shock 70 kDa protein C): (Nematoda Life Stage, in situ reporter) PMID:15338614
- rpt-3 (putative 26S proteasome regulatory subunit 6B): (Nematoda Life Stage, in situ reporter) PMID:15338614

Structure: mu_int_R
right intestinal muscle cell, attach to intestine and body wall anterior to anus
Identifier: WBbt:0003822
Parent terms: is a intestinal muscle
